# canonical Wnt signaling pathway involved in stem cell proliferation (GO:1905474)

Organism: Homo sapiens
Source: miEAA, GO Annotations indirect mature

microRNAs (29):
- hsa-miR-1255b-2-3p
- hsa-miR-125a-3p
- hsa-miR-1301-3p
- hsa-miR-1321
- hsa-miR-155-3p
- hsa-miR-192-5p
- hsa-miR-215-5p
- hsa-miR-3126-5p
- hsa-miR-335-5p
- hsa-miR-3665
- hsa-miR-3667-3p
- hsa-miR-3685
- hsa-miR-4487
- hsa-miR-4510
- hsa-miR-4710
- hsa-miR-4731-5p
- hsa-miR-4739
- hsa-miR-4756-5p
- hsa-miR-5684
- hsa-miR-6077
- hsa-miR-6127
- hsa-miR-6129
- hsa-miR-6130
- hsa-miR-6133
- hsa-miR-659-5p
- hsa-miR-6834-5p
- hsa-miR-6875-5p
- hsa-miR-7106-5p
- hsa-miR-766-5p
